Lsk, Blood
Mus musculus, singleCellBase

Papers: Murine HSCs contribute actively to native hematopoiesis but with reduced differentiation capacity upon aging
Tissue: Blood

Markers, PMID 30561324 (2):
- Lin-c-kit
- Sca1
